GO term: positive regulation of protein localization to endosome
Species: Macaca mulatta
Database: Gene Ontology annotations
Description: Any process that activates or increases the frequency, rate or extent of protein localization to endosome.
Identifier: GO:1905668
Synonyms: positive regulation of protein localisation in endosome; positive regulation of protein localization in endosome; up regulation of protein localisation in endosome; up regulation of protein localization in endosome; up regulation of protein localization to endosome; up-regulation of protein localisation in endosome
Parent terms: is a positive regulation of protein localization; is a regulation of protein localization to endosome
Regulates: positively regulates protein localization to endosome
Child terms with annotated genes: positive regulation of protein localization to early endosome (9)
Aspect: biological process
Evidence codes: IBA biological aspect of ancestor; IEA electronic annotation

Genes annotated directly (3):
- ABHD17A (abhydrolase domain containing 17A, depalmitoylase): involved in, IBA
- ABHD17B (abhydrolase domain containing 17B, depalmitoylase): involved in, IBA; IEA
- ZDHHC1 (zinc finger DHHC-type containing 1): involved in, IEA

Further genes annotated to more specific terms (9):
- DTX3L (deltex E3 ubiquitin ligase 3L)
- EGF (epidermal growth factor)
- EGFR (epidermal growth factor receptor)
- EZR (ezrin)
- MSN (moesin)
- NF2 (NF2, moesin-ezrin-radixin like (MERLIN) tumor suppressor)
- RDX (radixin)
- ROCK2 (Rho associated coiled-coil containing protein kinase 2)
- SORL1 (sortilin related receptor 1)
